ELF2 (E74 like ETS transcription factor 2)
Homo sapiens, ChEA3 tissue library, urinary

Content: genes co-expressed with the factor in samples of this tissue

Co-expressed genes (300):
CARF, SCLT1, FBXW7, SWT1, FAM13B, ANKAR, ARHGAP10, APLF, UBXN7, SPATA6, OMA1, UIMC1, ACVR2A, ZCCHC4, DPY19L1P2, ZNF208, EVI5, NEK1, CEP70, SFMBT2, CCDC7, ADGRB3, ANKS1B, PLEKHM3, ASH1L,
ZNF527, FGGY, ICA1L, KLHDC1, TDRD3, ARHGAP12, DDX6, HIPK3, FAM185BP, MAN1A2, METTL25, ZNF609, KLHL24, PRDM5, EXOC6B, FAM114A2, CHMP1B2P, ZNF236, KLHL8, CCDC66, TBCEL, ZFPM2, RAB23, HOOK3, CCDC60,
PGM5, ZNF124, SENP6, PRELID2, ICE2, ATAD2B, FCHO2, YAF2, YY1AP1, TUT4, SNX29P2, SANBR, CLASP2, SDCCAG8, DNAI4, RHBDD1, ZNF148, BNC2, MINDY3, CCDC91, EFCAB12, KCNN2, ATXN7, CTD-2336O2.2, SETD2,
RUFY2, MBD5, HPS5, QTMAN, MARCKSL1P2, METTL8, AL356053.1, GIGYF2, LZIC, ZNF292, DGKB, MGA, RP11-64D22.1, CEP85L, STK39, ZNF430, ST7L, ZNF85, ZBTB37, MIGA1, HACE1, LPAR3, WDR49, KIAA0586, KRABD5,
FOXP1, UBFD1P1, CSNK1G3, SLAMF7, SRBD1, TASOR, ZFX, FANCL, ATXN2, LRCH3, TBC1D12, KANSL1L, TRAF5, GRK3, SLC30A4, PAPOLG, FER, ZCCHC7, CLASP1, SCRG1, TRNT1, COLEC12, TMCC1, ZBTB11, NFYAP1,
SNX27, NEK4, AP3B2, EPS15, DPY19L1P1, H2BC4, LARP1B, RP11-408E5.6, CCDC126, H4C5, FIP1L1, CDKAL1, AARD, DCUN1D4, GPALPP1, LINS1, DACT3, ABHD18, RP5-901A4.5, CDYL, GDAP2, SLC4A5, RALGAPA1, KANSL1, PIAS2,
METTL24, STK3, RELL1, HTR3B, S100PBP, ARHGAP15, AFG2A, PTPN22, SLMAP, EFCAB13, SENP7, DENND1B, STRN3, AC005086.3, ZNF660, OR4K6P, CRBN, CRLF3, CCZ1B, LSAMP, H2AC6, H2AC20, ZSWIM1, TNRC6B, NPAT,
TADA2A, STAU2, CEP68, KIF1B, INTU, B3GALNT2, CSTPP1, AC004076.9, CEP112, APPL1, PHF21A, TBCK, MCF2L2, ERCC6L2, TBX20, ANKRD44, RPS6KC1, ERC1, AEBP2, RC3H1, TPRXL, PDE3B, PARP11, GPR137C, MYLK3,
GYPE, ZDHHC15, SNX29P1, EYA3, SCYL3, INO80D, CENPC, NPHP1, ZNF483, H1-2, BBS9, PARD3B, ABI2, H4C3, REV1, E2F3P2, RSRC1, TPST1, RP11-176H8.1, RYR3, WDR7, PBRM1, CLCN3P1, ST8SIA1, COL24A1,
RBM33, RIMBP3B, NRXN1, DYM, OR4K4P, DISC1, WFDC11, CEP135, SCMH1, C2orf42, OR4X1, USF3, SERAC1, MROH4P, QRICH1, USP17L15, MFSD8, NMNAT1, POFUT3, BAZ2B, RLF, LCORL, ALG9, KDM4C, FAM120B,
CTB-159G17.4, TASP1, AL591704.9, TOGARAM1, CNTRL, ZNF81, RFTN2, EXOSC1, DENND4A, PCDHGA8, USP33, TFAP4, RP1L1, FAM151B, RPGRIP1L, ZNF644, EPHA3, SLC25A1P2, CTD-2547E10.3, STARD9, NOX5, ARHGEF26, MITD1, RASA2, DOCK7,
PIK3C3, CATSPERT, NXPE1, POLI, RANBP17, ZNF774, LANCL3, CEP97, NPHP3, RUFY3, N4BP2L2, BCO2, RIMS1, PIKFYVE, SCAPER, SNX13, ESYT2, NRSN1, TTLL5, EIF4E3, FAM117B, ZBTB44, CHD9, MTND6P10, RCC2P5
